GOBP_POSITIVE_REGULATION_OF_EXTRACELLULAR_MATRIX_ORGANIZATION
Homo sapiens, MSigDB 2026.2.Hs, GO biological process

positive regulation of extracellular matrix organization

Exact source: GO:1903055

Members (33):
ABL1, AGT, BMP2, CARMIL2, CFLAR, CLASP1, CLASP2, COLGALT1, DDR2, EFEMP2, EMILIN1, FSCN1, HPSE, IER3IP1, IL6, MELTF, MIR205, MIR27B, NDRG4, PDPN, PLAU, PLAUR, POPDC1, RB1, RGCC,
RUNX1, SMAD3, SMAD4, STAT3, TGFB1, TGFB2, TGFBR1, TNXB
